Organism: Homo sapiens
Source: GTRD 20.06 (part 3 of 5)
Method: at least one ChIP-seq meta-cluster of the factor in the promoter, -1000 to +100 bp from the transcription start site

Bound genes, continued:
AC011815.1, SRRM3, CCDC66, CAPN10, SAP30L-AS1, TOE1, IFT22, MIR616, ATP11C, ATP1B3, ARMCX5-GPRASP2, ENSG00000205976, RPS23, VEGFB, FA2H, BMP2K-DT, ISG20, CEP135, ENSG00000271399, HNRNPR, RPP25L, CBY1, NDUFAF7, VESTAR, TGFBR2,
UGGT2, EEIG1, GAB1, MIR320A, EXT1, CIB4, MZF1, ENSG00000251569, MRPL55, AP000547.3, ENSG00000257433, LINC02410, CLSPN, LRRC8A, PTRH2, AC010504.1, CSNK1D, PCDHB16, SLC27A2, FAM227B, ANKRD11, ENSG00000196295, MOGS, NPC2, ENSG00000270549,
PAH, H2AC10P, FAM86B1, KHK, RPS13, GTF2F2, FZD5, AC098614.1, DROSHA, CYCS, SRPRA, AC017083.1, PIK3R3, EPM2A-DT, BTF3L4, BBS7-DT, TLL2, SBNO1-AS1, AVIL, BCAP31, EIF4A2, GLA, SLC25A33, ENSG00000250061, LINC01359,
RABEP1, FADS2, AC025262.1, ZNF816, NAP1L1, MIR130A, AL009181.1, ZNF385C, RBM38, ENSG00000273341, NR1D1, AC012676.3, ENSG00000283196, CSTF3-DT, FAM135B, FICD, ENSG00000230992, SLC7A7, AGK, MRPS28, GTF3C3, MED8, KAT8, INTS1, GAS6,
GYS1, CFAP43, ZNF195, SKA2, EBLN3P, CBX3, PLSCR1, PPP4R3B-DT, DIS3L2, SUPT4H1, CENPW, SLC3A2, INHBA, POLG-DT, FAM133B, SET, ZNF517, KLKB1, PDXP-DT, ACACB, ZNF212, AC004803.1, MIR4754, TBC1D22B, FYRD1,
HACE1, FLVCR1-DT, AL080276.2, ENSG00000271119, RBM12, USP48, KLF6, SVIP, MRPL38, PPT1, DGLUCY, CLDN14, CLUHP3, ARRDC3, GLI1, ZNF714, ATP5ME, RPL37, ENSG00000264093, ENSG00000233797, HNRNPU, LRRC36, ENSG00000273249, PACRGL, SNX17,
SMAP1, GBX2, TRIB2, MIR4449, CIAPIN1, PCMTD2, UTP3, TMEM237, ENSG00000257767, RAP2A, TGIF2, COG2, ART4, FAM184A, B3GAT3, IFIH1, AFG2A, EIF1B, ZBTB48, PPIC, ADGRL1-AS1, GLRA1, DIP2C-AS1, HPS4, AC116025.2,
FYB1, TF, HNRNPUL1, SLC2A2, ULBP1, DUSP6, LGI4, PHF20, SERPINB8, RPL21, PRELID3A, DENND10, MADCAM1, OTUD7A, ATP6V1E1, SDAD1, ENSG00000255568, BAG4, AC078962.3, GAPVD1, KIF3A, FANCA, FN3KRP, ITIH5, ESPNL,
RPL37A, NCBP3, DCTD, CYP51A1, CREB1, ELL, DHRS4-AS1, TMEM141, TRNT1, BAZ1A, ARFGEF1-DT, HSH2D, CYP4V2, TXNDC16, PREPL, ENSG00000233203, AC002470.1, UQCC3, MDP1, H2BC13, PPT2-EGFL8, SMG6, ENSG00000257155, B3GNT2, ENSG00000259984,
SLC2A1-DT, PYURF, TLE2, APOC2, TTPAL, SPP1, HRC, RIPK2, CNGA4, MAP3K8, DENND3-AS1, TYW2, ENSG00000259349, NPM2, NR1H3, CCDC137, TRIM14, WDFY1, RMDN1, TBX15, TINF2, TBL3, AC022098.4, EMC7, EXOSC9,
PSMA3-AS1, ENSG00000258504, TLE6, TMEM63B, TRIM50, SULT1A1, AC005280.1, ENSG00000261220, BEST1, EID3, LINC02363, ANGEL2, EIF5, RFXANK, AADAT, TTC19, SPMIP4, RARS1, TNFSF10, TTC23, TMPO, GORAB-AS1, DCAF12, DHX15, ZNF573,
ENSG00000266933, AC096920.1, TXNDC9, EPS15, ZNF283, BCORL1, KBTBD11-OT1, CCDC77, ZNF24, SHANK2, ZNF767P, EGLN3, ENSG00000176998, PHF14, STOML2, AC125421.1, SRGAP2C, TMEM161B-DT, TUBB, TMEM179, MYH9-DT, CDIPT, RIT1, TARID, ZNF445,
ARLN, SEPTIN5, BLM, DALRD3, DAB2, NR4A3, PDK4, ENSG00000227262, VSIR, SLMAP, AP002478.2, DNAJA3, NCKAP5L, IARS1, CPT1A, STAM-DT, PIK3CB, MAFF, POLI, LINC00339, ENSG00000262801, ST3GAL2, RWDD1, TLCD1, ZNF461,
AC005828.4, ENSG00000272081, RBMXL1, ARMC10, IL6ST, HTATSF1, ZNRF2, PES1, AC020978.4, SLC30A6-DT, VPS13C, THUMPD3-AS1, NOL9, MGME1, DNAJC24, TTLL4, FAM86B2, MXRA8, ABCC5, HYCC2, NBPF25P, KCNH1, AC099508.1, GLRX, ERGIC1,
OAF, ENSG00000235663, ENSG00000257808, HROB, MAP4K3-DT, MRPL42, DNAJC3-DT, C19orf81, TMEM50A, ZNF107, PWWP3A, ANKRD53, LINC01775, SLC66A2, AKAP19, ZMYM5, ENSG00000004866, RHOF, WRN, IGHMBP2, LRRC37B, RBMS1, NPHP3, SLC35F2, TADA1,
KCTD2, CCZ1B, ZNF33B, PRRT1, ENSG00000256500, KRT8, AC008115.1, SEC22A, ENSG00000196951, FAM219A, RTN4IP1, DMAC2L, BNIP2, RTL8A, MEX3D, HDDC2, CYP17A1, ENSG00000254610, TECPR1, SNRPD3, MIR2113HG, MOGAT3, NUF2, ENSG00000204055, SMG1,
MIR3928, CDKAL1, FBXO9, SOX4, MIDN, RPL22, ZCCHC4, IFT56, FOCAD, MKRN2, KIF13B, EDC3, PLEKHG2, HDAC5, EEF2K, TFCP2, LOH12CR2, PPP2R5C, AC091614.1, ENSG00000256825, PIGT, SNORD84, TOP1MT, BNIP3, ZYX,
ERMARD, GCN1, SNX24, ANXA2, NDUFV3, PAK1IP1, ENSG00000225969, SPATS2, GREB1, SNORA14B, C17orf75, TMPRSS9, A2M, ABCC2, IMPDH2, ATP13A1, PCAT7, ERO1B, SP7, SNORD55, INKA1, MX1, SLC38A6, RPL14, NR4A2,
MIR3913-1, CD99, MYD88, ENSG00000141979, AC073508.3, CHPF, LTBR, ABHD16A, IL6R, ZNF165, ENSG00000223716, NOPCHAP1, APTX, RNPC3-DT, PIK3R5, PARP2, ACTR3-AS1, HEXD, MOCS1, POLQ, VGF, ENSG00000279488, MTIF3, LOC730668, MYBL2,
ENSG00000230731, SPDYC, ENSG00000263293, CEP350, KLHL7, DNAJC14, POLD3, CEBPB-AS1, KLHL32, ARHGAP29-AS1, DCP2, XPNPEP3, SEC23A, CASP8AP2, ZNF10, EIF2A, POT1, ZNF8-ERVK3-1, RAB2B, TM4SF1-AS1, PIAS1, ENSG00000261886, BET1L, ENSG00000282840, MTMR12,
SCAMP4, SRSF10, NEK11, RFT1, TECPR2, POLR2G, VDAC3, ENSG00000273259, ATG101, RAB11A, TFG, AC005632.3, FOXO3, LMNA, ACTL6B, YIPF3, ENSG00000260778, AC004233.2, LINC02569, ATAT1, ENSG00000227540, BROX, MIR6853, REEP4, RAB17,
TCTN1, FOXO1, ENSG00000229931, JRK, TEX38, TRCR1, FAM149B1, TFAM, ENSG00000269026, DDX31, RACK1, CNOT12, ZNF224, PPAT, MAGOH, USP38-DT, MVB12B, RIGI, LOC100507562, NAB2, AMER1, PTK2B, ENSG00000224032, GNPDA2, OSBPL11,
ZC3H12C, CHROMR, GOLT1B, LITAFD, ACTN1, SLC38A4-AS1, AC118754.2, ARAP2-AS1, ZNF18, PPP1R3F, AC012511.1, ZNF600, EPB41L1, CMC2, ZSWIM6, CYTH2, PLK3, SLC39A11, PRKG1-AS1, CHD6, LOC124900375, GUSBP11, FTH1, FAN1, ENSG00000265888,
MIR320C1, UQCRFS1-DT, GGT7, ARL13B, LOC100131496, ENSG00000227790, TRABD2B, LINC02541, SNRPA1-DT, ARL6IP1, POGLUT2, HK2-DT, CPED1, TRMT10A, TNIP2, DIP2A, NEK2, RBM24, MYL6B, HEXA, LAMTOR2, DPP9, ENSG00000228512, SACK1G, NR2F1,
ACAP3, ENSG00000233937, TTC13, KCNK1, CBLN2, RIDA, ZNF337, ENSG00000255921, USP47, ZCCHC2, CD2AP, CDH13-AS2, ANKHD1-EIF4EBP3, CELF1, SMARCAD1, ENSG00000230641, IQCK, DNAJB13, SQSTM1, NFXL1, CDCA3, NRN1L, IL1RAP, LIPT1, NTAN1,
NUSAP1, ITPRIPL2, ENSG00000272617, ATF4, AARS1, RC3H1, ENSG00000219375, FBXO42, UBE2A, SNORD35B, DPH6-DT, SNORA78, RN7SL382P, ZNHIT1, TMEM198, MYO1C, LINC01089, BIN1, LHFPL2, CEP152, ZNF181, KCTD20, SRCAP, NEK9, CNTNAP2,
RPL23AP7, ENSG00000271040, SEC61A2, UBASH3B, KNL1, ATP6V0CP3, MAP3K20, AKAP11, AMPD3, PSMB7, KYAT1, ENSG00000228327, KIF3C, KLHL17, UBE2S, LINC02800, SERBP1, PRKAR2B, ZNF581, SPOCD1, TTLL13, METTL27, ADORA1, PLA2G12A, TTC9C,
TOLLIP, ENSG00000234233, SGTB, NCBP2, WDR47, GFOD3P, AP003068.1, ENSG00000279584, ASB6, KLHL21, AL353708.1, CTU2, CCND1, CNBP, H3C9P, PRXL2C, RTL9, LMLN, PROCR, ENSG00000238266, CPEB2, SH3BP1, SNHG12, PART1, RSPH1-DT,
TOPBP1, ATP7B, ENSG00000264772, LINC00964, RAB11FIP3, DNAJC9-AS1, SUGCT, VPS26A, ALMS1, APOBEC3D, TBC1D20, ZNF345, MORF4L2, PEX1, ADPRM, VWA7, RNU6-992P, DAGLA, HDDC3, ING3, CHUK, H4C3, TFIP11-DT, PIGO-AS1, BARHL1,
TGFA, SANBR, SGPP1, CCDC142, MPC1, HRH1, ENSG00000257135, VEGFA, PPP3CA-DT, MBNL3, NMNAT1, TIGD4, STX5, SDC2, CFAP46, LANCL2, COX7A2, FBXO21, LOC101927687, BATF2, TRIM16, AL353801.3, ADAM15, NGFR, UBE2W,
H2BC15, TBC1D24, STXBP5, ZNF749, RHBDD3, DYM, AC022706.1, COG5, ENSG00000154874, PLXND1, AL357078.1, FAM107B, ONECUT2, RBM47, STK4-DT, ENSG00000215067, RRAS2, CSMD3, NKAPP1, CDK9, AC012615.1, AP2S1, LRRIQ3, ENSG00000248101, ENSG00000269859,
H1-0, DLK2, DHX35, PPAN-P2RY11, ENSG00000259687, RSBN1, LOC105370103, ENSG00000269307, RBM22, TMCC1, AC009269.5, LINC01484, MTMR10, ATPAF1, RNF220, HECTD2, C1D, CHRNB2, EIF4E2, PDIA3, NUDC, TRMT1, HSD17B11, SP100, ENSG00000258357,
AHI1-DT, DNAH9, CDK5RAP2, FSTL3, SECISBP2L, DLEU2, LRRC23, RN7SKP153, LOC100128770, ZGRF1, DSP-AS1, TMBIM1, TOM1L1, ATG7, RN7SL346P, ESAM-AS1, LSM14B, ENSG00000268643, RPL18A, SLC35A3, ZNF75A, LINC01251, ARMC6, SKP1, MED17,
ZSCAN5A-AS1, VMA12, GM2A, FITM2, ENSG00000232909, DECR2, TTC39B, PAFAH2, FBXO22, GAPDH, GRM2, CPVL, LIN54, NAIF1, CPLX3, WDR45B, TMEM123-DT, SLC16A9, SLIT3, NEDD8, TUBE1, ARIH2, DCP1B, NOP53, TMEM106B,
LOC105379327, FAM43B, VPS36, FAAH, KDM6A, LRWD1, ITGA9-AS1, CORO1C, CEP83, ENSG00000264289, CARD10, ENSG00000239899, MND1, CD55, AL162231.2, CUL4A, MRPL48, ENSG00000253552, YPEL1, AMBP, GET4, AC078802.1, ATM, SNX2, CTNNB1,
EPHA1, OPA1, ATP11B, NCAPG2, AC097641.2, CENPX, ALG9, MYL11, MAP7D1, MED10, MAP1S, IL32, RNU6-323P, ENSG00000228432, DFFB, CENPN, EAPP, ENTR1, UBE2Q2P6, DYNC1LI2-DT, ENSG00000214900, MBOAT7, ZNF530, CRIP2, PARGP1,
ENSG00000245910, FAM114A2, PARP10, MYG1, AK9, RNA5SP155, LINC01794, ENSG00000151611, MIR153-1, TIFA, MIMS2, AATF, AGAP1, MERTK, ENSG00000226912, U47924.2, SHPRH, NR2F6, H2BP6, AC007991.3, NIFK, MR1, KCNK5, PCYOX1, SLC38A1,
ENSG00000253882, NEDD8-MDP1, DCTPP1, HNRNPH2, NECAP2, LRRC41, PRPF3, ENSG00000236816, RPL35A, STARD4, ENSG00000253893, ADCK2, NAA40, C12orf43, RPL32P3, PARP8, ATG10, ANXA2R-AS1, FBL, EIF2D, DNAI4, DEPDC4, ENSG00000272273, MLLT6, MRO,
RRN3P3, OTULIN, UNKL-AS1, PIWIL4, MPHOSPH6, CLK1, AC127024.2, RNVU1-28, GSTM4, NDST2, ST6GALNAC6, TNFRSF10A, ZNG1F, UBE3A, WDR76, HJV, ANAPC5, PHF10, LENG9, RSBN1L, BOLA3, CSNK2A2, ZNF546, CSNK1G1, HAUS8,
PHYH, KLK10, CA2, TYSND1, FZD9, LINC02102, ZNF337-AS1, NDUFA6-DT, ZBTB12, ZNF892, NUCB2, ARMCX3, SGO1, CBR4, NOL6, KIF21A, PARD6B, BDP1, SPEF2, AC097532.2, MITD1, PDK1, UBE4A, PLEKHA7, SFXN5,
ZNF556, DENND5B-AS1, PLPBP, METTL15, RPL38, CEP83-DT, NRAS, MEPCE, ENSG00000229947, CAMKK1, PCYT1A, EYS, RNU6-675P, CDH23, METAP1, LMNB2, CASP10, IFT52, SRRT, CEP57, CPS1, EHBP1, TNFRSF10D, EGFR, SELENOF,
DMD, CTHRC1, ME2, ANO8, PPM1H, BABAM1, AC004233.1, DLC1, ALAS1, USP15, NKAIN4, NCK1-DT, IGSF23, LRIG2, MED14, DNAAF19, SLC71A1, WDR12, GCC2-AS1, FGFR4, CDH4-AS2, FAM222B, SLC39A6, RAD1, PDCD4,
SLC6A12, FARP1, SLC50A1, ZNF416, ENSG00000283189, AC073046.1, ENSG00000278708, ENSG00000279253, AMER3, SNORD101, CRYZ, TP53, ENSG00000246560, ENSG00000253669, REST, NUDCD1, ENSG00000251161, SLC15A3, CLASRP, ACVR2A, USP45, RN7SKP193, ENSG00000250299, SON, ENSG00000156273,
POU4F1, SYS1-DBNDD2, DAP3, ENSG00000116957, ENSG00000197912, ITGA6, CLIC3, EFNA4, IRX5, ENSG00000268790, GPAM, NDFIP1, ZNF441, RPS6KA5, SEL1L, SNORA21, G3BP1, ADD3, SS18L1, TCAIM, TOP3B, ABCA15P, PDE4DIP, HSF2BP, SLC39A10,
AL160313.1, PTMA, ENSG00000249209, ATG16L1, KIF2C, SYNE3-AS1, CCM2, POLG, GSTZ1, CIDECP1, PPIG, EIF6, USP36, AMPD2, ZSWIM8, SLC4A7, AC027644.3, ENSG00000269921, CNIH1, TMEM11, TSLIG3B, TIMM13, LYPLAL1, SPECC1-DT, CCDC25,
FABP5P3, AC243571.2, ENSG00000267280, TRANK1, DOCK1, BMERB1, MIR1224, ENSG00000257488, AP1AR, CT62, AC011481.1, ELMO1, RIN2, GPHRA, AC233992.3, IDI1, CIMAP3, AL359258.2, RAG1, RNU7-27P, ENSG00000273571, ENSG00000259595, SH3RF1, GALNT12, RPL18,
LINC01260, GOLGB1, ENSG00000233008, KCNJ4, PLLP, IFI6, PRMT2, SMG7, SDHA, LINC00680, ZNF354B, FJX1, ENSG00000229143, COPS4, ENSG00000215237, EPAS1, TSR3, GNAI2, CCT6B, METTL13, SLC41A2, TMEM140, RPL31, DAGLB, RNVU1-2A,
CCNF, HSPA14, HMGN1P32, TDRD9, LOC105371335, DECR1, ENSG00000263963, TRIM37, ZNF37A, KRT17, ENSG00000182621, CAST, KIAA1143, DHRS12, ENSG00000260209, RESP18, SNORD43, GAREM1, NSMCE2, RPSA, RRAGC, RPS7, SLC22A4, RBL1, INSR,
C5orf24, MB, NECTIN1, SPATA20, RNASET2, ENSG00000244300, HIPK1-AS1, SACK1A, ENSG00000275613, PYCR3, ENSG00000248050, LARGE1, SMIM30, HNRNPL, NIT1, AGK-DT, ENSG00000258539, YRDC, ECPAS, THAP9, CCDC51, NUP35, AC006449.6, TMED10, SLC44A1,
AC011374.1, MTERF3, SMARCC1, ZCCHC8, PRELID3BP5, SYPL1, ZFP64, ZNF547, FRMD3, TNRC6C, AC242426.3, NOL10, TIMMDC1, GCOM1, HCP5, MICAL3, PAFAH1B3, DOK6, AC024610.2, PBX3, NARS1, ENSG00000271284, RNU6-563P, ENSG00000242073, CRLF3,
AL117378.2, MBD3L1, RBM27-POU4F3, H2BC21, UBTD1, DCTN4, MTUS1, MSRB1, ATAD3B, LRRC57, CSK, DDX23, SLC25A16, ABCA11P, DNTTIP1, COQ10A, GLI4, ECD, PHTF2, PREP, LINC02210, RPS8, PSMD5, PYROXD2, ENSG00000235944,
RNU7-196P, SMOX, UBE2M, TROAP, PRIM2, RBM25, SLC39A4, YIPF4, ENSG00000236168, SPIN3, RPL29, TMA7, PELATON, RBMS3-AS3, AC078883.2, ZNF592, SUB1, SLC36A1, PGRMC1, NKAPD1, PRPSAP2, DPF1, ENSG00000235354, ANKRD37, PTBP2,
EARS2, TTI1, PLPP6, ENSG00000226944, OSGIN1, BEND3, CEMP1, KCTD21-AS1, ZNF521, RSAD2, PBK, UBOX5, NFATC4, APEX2, KDM3A, TMEM51, AL109811.4, AL035420.3, ATXN7L1, NUDCD2, CNP, RPA3, ACBD5, ENSG00000205464, PTTG1IP,
HS2ST1, METRN, MRPL39, MTRR, ZC3H8, CORO6, TMEM179B, CDC37L1, EIF4B, OGDH, OTUD7B, GORASP1, LINC01586, SBNO2, ZNF138, ELAPOR1, SLC41A3-AS1, ENSG00000253865, ZNF300, AC090791.1, LINC02352, SLC17A1, MAN2C1, DNASE1, PRDM2,
SERPINB1, LOC124905716, SCN3B, DNPH1, PLEKHF2, HYOU1, ENSG00000256632, ZNF660, IL20RA, CD8A, BDH2, SMPD3, SERINC3, HSP90AA1, CPB2, RPLP2, AC019131.1, SMIM24, GNAL, ZMAT3, JMJD1C, URI1, PSMB1, ZFAND2A, NUTF2,
RNF216P1, QTRT1, ENSG00000273674, ENSG00000271918, MAP7-AS1, MCM6, TRMU, EPG5, ENSG00000244255, AC009686.1, AC019349.1, PCDH1, AL157400.5, IST1, WRAP53, HOXA5, AC096745.2, PACC1, CCL16, MRPL54, B4GALNT1, UBE2Z, TMED5, NT5DC1, PTPN1,
SMLR1, ZNF616, USP33, DHX38, RBM34, ALDH1L1, AC084082.1, SLC25A3, ICAM3, AIPL1, DHPS, ZFAND1, UBE2J2, ALDH1A2, ENSG00000237298, CHLSN, LINC01140, SSB, LINC00112, C18orf32, NUP160, NPRL2, PPIL4, TRGV1, LINC01465,
SAP30, H4C4, CNKSR3, CTIF, TEAD4, STC2, TBC1D13, TNRC18, EFNB1, AIMP2, PMS2, NEK7, COQ9, ORM1, ORC2, LAMB3, PLAA, ENSG00000279799, TOMM40, PRMT9, MCM9, CR1L, MED31, UQCRB, ROCK1,
C5orf34, SIPA1L1, SERGEF, RPL7AP74, OSBPL3, CARF, GOLGA5, VDAC2, MSL2, RNU6-883P, MAP3K7, FGF20, AC020922.4, FAM13A, ZSCAN29, RPA1, GOLGA7, SERPINA11, CDKN2B, PDPK2P, PDSS2, YBX1, POLE, ZFP2, PI4KA,
RGS14, P2RX6, ZNF182, STN1, RIPK1, LIN28B, AC068205.2, TBCCD1, CEP164, ENSG00000271853, BAIAP2L2, DDB2, ENSG00000236307, CRNKL1, ZFPL1, EFR3A, DDX52, EME1, AL139099.4, SLC15A4, RRP8, CCDC61, ARID4B, RPS15, RELN,
TMEM74B, ENTPD8, HLA-F-AS1, FAM157A, TSNAX, SOX13, TRIR, ENSG00000259579, SNRPF, SEPTIN10, CLPTM1L, PRICKLE3, RDH11, TNS3, INVS, TFAP2A, HLF, ANKRD42-DT, APOA2, CCDC9B, CHMP4A, SIRAL1, RNF103, ZNF605, BAHCC1,
CCDC167, OXLD1, ENSG00000258311, RPL21P42, RALA, NPLOC4, SPART-AS1, ENSG00000206828, TTC23L-AS1, ZNF225, EXD2, ASTN2, CNIH2, CFAP54, PFDN4, HAUS3, ZFHX3, LZIC, IL7, DIAPH1, CDYL, THOC1, DDX11L5, NAA25, AKAP13,
TWNK, MAP4K2, CYP4A11, ENSG00000240875, MTX3, RHOG, COPS8, NDC1, ORC1, MYBPC1, TNIP1, RUFY1, PTRHD1, FAM131B-AS2, AL139120.1, ENSG00000282995, AC010907.2, ENSG00000264527, SEMA3G, HSPE1-MOB4, ARL5B, BRMS1L, IL23A, VPS39, PPP3CA,
ENSG00000225398, ZNF561-AS1, NUP214, UQCC5, SKIDA1, NBPF15, UBE2L6, TIAL1, KCTD21, TMEM68, TSKU, SH3BP5L, ENSG00000229388, GATB, SLC71A2, MIR5091, ZNF580, DEF6, HNRNPA3, HSPA8, ENSG00000272086, NDUFB1, WDR55, ARL17A, ENOX2,
DET1, SNX30-DT, PTDSS1, ENSG00000258665, SRSF8, ARPC5L, HYAL3, HMGB2, MAGEF1, TMC8, AP001178.1, SLC7A11, ZBTB40, MCPH1, ENSG00000255508, MICOS10, CFAP418-AS1, LINC01876, GATAD1, KIDINS220, RPL23AP5, CHMP4C, POLR1H, WDR37, SOX5,
RCE1, AC142472.1, ANKRD27, SNRPD2, KDM4D, DOCK7-DT, HELB, FBXO34-AS1, CCDC174, NPHP1, SOCS6, ADAM10, SIK3, RPL10P15, CDC27, ENSG00000271581, MIR548U, SRPK1, ERLIN1, TMPRSS6, NFKBID, MYSM1, ERP29, NT5C3A, GATC,
ENSG00000254635, CTNS, PDXDC2P, AP1M1, SP110, TUBGCP6, MET, AMBRA1, ENSG00000228043, EPN1, NRDC, SFXN1, XPOT, AC015871.4, APH1A, ALKBH4, PNRC1-DT, TNK2, DIS3, RBM14, TTC32, NTNG1, SMAP2, ZNF266, USP16,
PPP1CC, CD320, AGTPBP1, PDCL, MCL1, AP3S2, SUGP1, RPS2P46, ENSG00000272822, CENPL, SMARCAD1-DT, KCNC1, TBC1D22A, VWA8-AS1, JUND, USP5, ORC3, GRSF1, ERCC6, PTPRG, LATS2, NDUFAF4, MAU2, BUB1, TPST1,
ZNF230-DT, NDUFS1, H2AC20, AL590714.1, BSG, POTEF, COMMD8, MORN2, MRTFB, TTC33, LINC02525, HAX1, PI4KB, DDX49, MARK3, TRAF6, ZNF496, YIF1A, MTFP1, BICDL1, NCAPG, LMAN1L, IBA57-DT, TBP, LINC02328,
ENSG00000214369, BUD13-DT, GLYCTK, CMAHP, TMEM98, NMU, VPS13B-DT, PURA, RTN3, EIF4A1, GOLGA2, REXO4, KPNB1, ZNF511-PRAP1, HPX, CAMK2B, ENSG00000272931, PPOX, TNFRSF21, ABHD2, RRAGA, HOXA13, UBL3, GATM, MRFAP1L1,
PSMD11, PDK2, TMEM245, CERT1, ENSG00000260735, DCHS2, LINC02098, AIMP1, RHOBTB2-AS1, METTL23, CWF19L1, CCN2, LIN28B-AS1, AL020996.1, PYCR2, OGFOD2, RPL18P11, CYRIB, PUS1, ZNHIT6, ZNF572, UNC93B1, AMACR, AP003031.1, B3GALT1-AS1,
HCG27, SSBP3, CADPS2, LINC00857, BTN2A2, ENSG00000281162, RXRB, AC233280.1, KIAA0319L, CUL7, PBX1, AL353581.1, ZNF674, ING5, H3P9, GSTP1, CCDC91, NOP9, BCKDHB, SAA4, ENSG00000282682, SUCLG2, OVGP1, ABR, COA3,
RN7SL160P, RRP12, LUC7L, MIR4521, NFAT5, BTAF1, TFRC, ZBTB22, ENSG00000235586, ARL6IP6, NDUFA13, MTFR1L, TADA2B, ZNF598, RSRC2, DHRS4L2, LOC105372705, CENPB, ENSG00000255145, SMPD2, SMAD3-AS1, TNC, PRKCQ-AS1, EIF3G, SHKBP1,
TXNDC5, BAZ1A-AS1, USP38, RACGAP1, LINC02166, H4C11, NDUFS8, PCCB, ZNF721, LINC02981, NDUFA5, MBTPS1, OSGEPL1-AS1, CEP78, ENSG00000225442, AC009163.7, RSPH3, AKR1C3, PEAK1, GTF3C6, MINDY2-DT, RPIA, GRIPAP1, ATP5MF-PTCD1, SRCAP-AS1,
DEF8, FLNC-AS1, CRTC2, AQR, CCDC71L, SEC16A, PSORS1C1, SERPINA3, KCTD19, P3H3, SEC14L5, TNPO2, MRPL47, ZNF217, ENSG00000272772, SLC8B1, AKR1C4, MNAT1, LOC390332, SHB, AP1G2, RPL9, ZEB1, KDM8, ANKRD46,
ENSG00000228265, MMACHC, FBXW11, MIOX, BCL2L2-PABPN1, SDHAP3, ENSG00000280050, ZBBX, NDUFA3, STARD9, YIF1B, NIF3L1, YTHDF1, METTL1, FKBP3, FPR1, ZNF621, ZBTB45, NMRK1, PKNOX1, ENSG00000255400, CREB3L2, AL139130.1, RPS16P6, MIER1,
LOC101928450, TICRR, MEX3C, AKAP8, EP400, AFF1, AL499627.1, SMU1, SEPTIN7P2, TLK1, ENSG00000266904, BLOC1S2, ARHGEF3, NME1-NME2, ZSCAN20, FCF1, TRAM2, SUFU, WDR89, AC013565.3, ISY1-RAB43, SAYSD1, ATP2A2, MRPL20, GCHFR,
SLC25A39, EPC2, ENSG00000260057, DNLZ, MNX1, AL132712.1, KMT2A, MGST1, PRR4, CLINT1, STX18-AS1, UBE2Q2, ENSG00000273299, PUSL1, LINC00921, TRIM35, IL18, MRM3, ACOX3, PTPA, SPATA33, SLC25A32, ARFIP1, ZNF213-AS1, URB1,
CHN2, STIM1, ZNF595, RPL7A, STMP1, PPM1N, DGCR2, ENSG00000227722, SMTN, EOLA2, TAP1, ZNF256, SF3B5, RTCB, TAOK1, FBXL17, WDR62, RBM18, NUTM1, TMEM79, AC017104.3, ZNF746, AC025165.4, UGDH, PTPDC1,
SNAI2, C2orf76, LENG8-AS1, SLC2A9, TAPBPL, ELF2, OSBPL6, ABCD4, LINC01010, LOC124904769, ENSG00000235790, PARN, ZMIZ1-AS1, OBSCN-AS1, CDKN2AIP, WSB1, NOB1, LOC105372480, ART5, SERPINE2, RRP9, ENSG00000255968, PGRMC2, LPXN, ENSG00000283528,
LRRC40, ZNF45, AC009118.2, NFATC2IP, PLEKHH1, ENSG00000280151, COQ8B, RBM6, NCKAP1L, GLG1, ITK, HGD, ZNF561, LINC02577, ROMO1, NAA20, NAA38, KCNN3, TPD52, MIMT1, MTO1, BLTP3B, FAM81A, ENSG00000224043, AFG1L,
MRPL4, RNU6-874P, AL034349.1, MYO5C, TRMT13, PPME1, ARHGEF19, TAF1C, OAZ1, TNKS2, AC242426.2, MAP2K6, ZNRF3, GNL2, TFPT, MARS2, YIPF2, HERC1, CBFB, SETD6, SUMO2, ARB2A, STK3, ENSG00000260702, TMEM94,
ENSG00000271991, ARRDC4, PFDN2, LMBR1, TOMM22, MUC1, USPL1, PTRH1, ENSG00000267676, PRKCZ-DT, RBBP9, BTG1, CPSF6P1, AQP6, AC104662.2, AC012306.2, RPS3A, PCGF5, ZBTB20, AL355001.2, PEA15, ZNF528-AS1, PICK1, FAM107A, MNS1,
C5orf63, TRIM23, STARD6, TRNP1, TRA2A, ENSG00000245468, KIF14, OPRM1, LINC02614, RBM41, LMBRD1, SRP14, APRT, INTS10, ISX, UBALD1, LINC01128, TTC31, PDHX, ECE2, ARHGEF7, TRAPPC6A, PRECSIT, FER, ATP5F1A,
LRRC28, FRG1, LTO1, METTL25, AC011445.2, AP4B1, FKBP7, ENSG00000223509, EFCAB7, AC092720.1, RN7SL621P, TCEA2, DYDC1, RASSF7, DYNLRB1, AC018521.7, FZD4, AEN, ENSG00000229766, ENSG00000255121, ENSG00000228323, FRYL, NCOA5, APOL2, SCAMP1-AS1,
RNPEP, SPAG8, AC005332.1, KRT18, MYO15B, AC245014.3, ZNF829, USP31, ZNF775-AS1, SNORD104, NSD3, RASSF10, ENSG00000254483, PDZD7, ZNF583, PRPF38A, TUBB2A, RNF20, EEF1AKMT3, NVL, ANKRD52, GRINA, RPL10A, ANKRD42, LINC02015,
TMEM92, CMPK2, TBC1D8, DMAP1, WDR53, PPP4R3B, CATSPERG, VPS33A, RAB5C, AC079447.1, AL033528.2, NIP7, TCEANC, SYNE1, ZNF273, TACO1, SOX15, VEZT, AL137802.2, TRNAU1AP, TACC1, EIF2S2, CRCP, HCG25, DLG5,
ENSG00000230201, ZNF526, FH, C11orf24, HACD2, FTCD, CCDC68, FDX2, CDK5, BX323046.1, PRR13, RBM26, B4GALT7, SLC17A6, SPRY4, PTPN23, AKR1C1, PTCD2, SCNN1D, LINC02897, ENSG00000214265, PTCD3, ENSG00000251011, MAP3K11, ANTXR2,
METTL2B, PCGF6, AC113146.1, SIVA1, AC020891.2, MARS1, UBL5, TUBGCP2, UBA6, ACSL6-AS1, PON2, ENSG00000276100, DTX3L, BRAT1, ENSG00000269749, CIP2A, CASP1P2, AC087388.1, CEP250, ZNF737, NRG4, WAS, INKA2, POLN, BBX,
ENSG00000273596, KRT10-AS1, GTF3C5, LENG8, POLR1E, CCDC90B, MTBP, AP001432.1, WDFY3, SEMA4C, GTSE1, NTN1, GLMP, CLDN1, CC2D1A, RPL13, VPS18, HS1BP3, TP53RK, ZNF891, TRIB1, VIPAS39, PSMD12, ENSG00000100101, SH3YL1,
DHTKD1, BTN3A2, NOS3, SCO2, SHC2, SLC35C1, AC008808.2, AGPAT3, ENSG00000254271, ENSG00000279221, HCG9, ENSG00000279852, SRF, TCHP, CENPS-CORT, ENSG00000166848, POLM, ARF4, RALGAPA1P1, METTL2A, MAP4, SEM1, RNMT, LMO4, MRNIP-DT,
INTS13, ZNF221, SELENOP, ENSG00000277524, PSMD6, PCGF3, MED12L, YAE1-DT, CCDC169, RPL34-DT, CNDP2, ZBED8, COPS2, LOC101928565, ENSG00000215154, ICE2, ENSG00000266929, SREBF1, AL513314.1, ENSG00000230124, ZNF596, POLR2B, HSPG2, ARNT2, ZIM2,
ENSG00000257052, USP53, COA8, LINC01910, LOC124900291, R3HCC1, AC068418.1, TRMT61A, ZFC3H1, ZNF180, NDUFC2, MAP1LC3B, EDF1, SCYL2, ENSG00000260173, SMARCD1, ACY3, RPL5, FAM162A, H2AZ2, WNK1, UBE3B, PARL, IFT25, AC016831.1,
KIAA1958, GTF2I, AL360268.2, UPF3A, PIK3R4, HSPA1L, EPHB3, LRIF1, LPIN2, FRA10AC1, ADSS1, MOB3C, SARNP, MKNK2, IMMP1L, LCMT1-AS1, CD9, ZNF837, ABCB9, GPKOW, RNU2-2, CLBA1, FDFT1, RHEX, IMPACT,
DHX40, AC092120.1, LY6K, NEDD4, LINC00620, NRF1, FZD1, PYGB, TMEM234, MCTS1, ACSL4, ABHD18, FTO, SRD5A3-AS1, RNU11, MAP3K2, TUBB2B, SLC35D4, COX17, CENPO, PANK3, CCNE2, ACTG1, RAB5B, GSTO1,
ZNF136, PPP2R1A, TMEM80, ARRB1, CDK19, CCDC191, TAX1BP1, AC008914.1, CLIC4, UAP1L1, LUC7L3, HDHD3, GDAP1, INCENP, CEP295, SARAF, CHDH, THTPA, CASP7, DOCK7, LMAN2, TMEM43, ENSG00000203804, ZBTB11, WDR43,
MEAK7, RNU6-9, PRSS48, IGLV1-51, ENSG00000198948, PRP4K, PPM1B, CAPN10-DT, ENSG00000233038, SEC13, SEC11A, ENSG00000233531, AL049597.2, NRL, SYT3, ENSG00000223635, UFSP2, UACA, ZEB1-AS1, CGRRF1, VAMP8, DDX6, IFT140, GFM1, FAM216A,
ENSG00000186301, NIPA1, GPR19, PRKD2, ENSG00000256206, ARL2-SNX15, PAM16, BCAT2, ENSG00000276302, BPIFB2, CAPN14, UGT2B10, SWI5, MAN1A2, KCNK12, LZTFL1, CETN3-AS1, HID1, PLD6, LINC00216, PARP3, IL34, SZRD1, ABCC6, ZXDB,
NOC2LP1, A1CF, TRABD, UFD1-AS1, LTB4R2, ENSG00000262099, CBY3, PHF7, TLN1, ENSG00000265257, CEP290, SEPHS1, WIPF2, OCRL, DUSP5, ENSG00000263212, UQCRC2, TRIM65, ATXN1, RPUSD4, FIGN, SNORA44, ESYT1, EFTUD2, HDIP1,
TANGO6, MED4, PRKCH, NUTM2A-AS1, GSTK1, DNAJC28, THAP4, SH2D6, RNU6-952P, ACSM1, TRIM4, AK4, CDK16, COA5, BRD10, AC087623.2, IL22RA1, AC005609.4, TIA1, FCGR2A, SPTBN1, TCAM1P, ENSG00000220804, KANSL3, GPR87,
RNF8, IRF2BP1, FANCB, ENSG00000224086, AC012409.1, RFX1, ENSG00000253852, NPDC1, ISG20L2, SLC7A5, FOXRED1, SFT2D3, ENSG00000279306, CBLN3, LAMP2, WDR5, COPS7B, IPMK, STEAP3, FANCG, NBPF1, TRA2B, ENAH, ATP6V1G2-DDX39B, CTDSPL2,
STK16, KMO, TRIP12, PAOX, CRYBG1, MYADM, ACIN1, TUFM, SLC52A3, GAA, MSTO1, AC025442.1, MALSU1, EPS15-AS1, AC022511.1, ACTG1P25, AC009403.2, MISP3, EPB41, CDK2AP2, FAAP20, GSK3A, CTDSP1, NFATC3, ENSG00000280186,
AC012506.2, GLOD4, IQCH-AS1, MLPH, IFFO1, RFX3, CEP120, BIN3, ZNF558, ENSG00000251309, TPM3, CYB561D1, ITCH, RAB26, PGR, KDM2A, TARDBP, XPO7, MRPL20-AS1, OXA1L, RASL11A, CCDC86P2, CHTF8, RAB7A, DHX8,
YWHAB, MCTP2, RNU1-6P, PELP1, HNRNPC, CDKL4, ENSG00000247324, MYO18A, SYS1, ENSG00000227946, GNB1, MEX3A, ORM2, ENSG00000275688, PITHD1, ENSG00000253784, MAX, SCML1, ZW10, IFT122, CISD3, HRAT17, ATOX1, MINDY2, ZNF552,
ROBO1, ZNF589, CDS2, CNOT9, MTPAP, CYB5R4, ENSG00000255513, ING1, KMT5A, PROX1, GON4L, ZNF324, CDK14, KRABD4, EOLA2-DT, HEXIM2-AS2, HDAC9, GNG7, DEDD, ACBD4, VPS50, ENSG00000258017, AC104123.1, NSL1, IER2,
CLHC1, FUZ, KNOP1, POLE4, GTPBP3, NUCB1, AC104389.5, ERV3-1, ABCF3, N4BP1, NDUFB9, ANKRD26, SLC38A7, ENSG00000218363, PCNP, ZNF200, ENSG00000269533, CFAP65-AS1, MIR7973-1, COG8, CXCL17, ENSG00000267340, KANSL1, SPNS1, EPHX1,
CAB39L, ALDOC, BCL6, AP001107.5, BCL9L, PDE4DIPP6, STRN4, CNOT7, AP002761.4, CCDC57, HLA-E, GLO1, KHDC4, KICS2, TMEM181, AL663074.1, ARF6, VPS37B, TRPM1, PLBD2, ENSG00000251516, MIR6068, RAET1G, RCC2-AS1, ARPC5,
FBXL5, ZFX-AS1, AC021016.3, AC004233.3, PRKCH-AS1, ENSG00000248406, ZCCHC9, ARID4A, RAB36, LIMK2, KIFBP, GOLGA8B, SUPT5H, DNAJC12, TMEM167B-DT, RNF166, ID2, NR3C2, FHL1P1, HMGCR, KBTBD2, MIOS, HAUS5, PPM1K-DT, SFMBT2,
TBCB, PTDSS2, ENSG00000249898, UBP1, ENSG00000270673, MTAP, INSIG2, RNF145, SLU7, RNU4-2, CCDC7, SATB2, BOD1, AKIRIN1, EIF4E3, NUP62, PSMD8, ANXA9, TMEM60, ENSG00000230647, DNAJC16, C8orf33, NKX3-2, ENSG00000259060, RPLP1,
RPL23AP79, HERC2P2, SRSF4, ENSG00000250264, SYNGR2, AC008667.4, MIR4470, AL353622.2, LTBP1, LRRC45, DNAJC25, DNM1, KMT5C, MIR5694, TDRD7, ACKR2, MRPL18, POLR1F, WASL-DT, LINS1, NKAP, ENSG00000259080, S100A2, TOR1AIP2, GRIN1,
ENSG00000254854, SLC71A3P, LDB2, HARBI1, MAP2, LRAT, FAM47E-STBD1, DKK1, SRGAP2, LUZP1, GABARAPL2, MIPOL1, CSF1, PSMG3, ENSG00000236352, TMED1, ESPN, DNAJC21, MTRES1, AP001062.2, DDX11L10, AL807740.1, LARS2, ENSG00000224358, AC008592.2

Factor: IRF2 (interferon regulatory factor 2)
